Kinase: MAPK12 (mitogen-activated protein kinase 12)
Organism: Homo sapiens
Source: KEA3, PhosD.All library
Content: substrates predicted by PhosD

Predicted substrates (187):
CLTC, MAP2K6, CNKSR2, PHOX2A, MAP2K2, MAST1, IGF1R, VASP, RYK, MET, NLK, PARD3, EGFR, MTA2, PTPN13, NEK2, CDK2, NHERF1, AP3D1, LRRK2, PTPRJ, PRKCA, AKAP13, PAX6, PROP1,
PKP2, NF2, EZH2, DVL3, TRIP10, SRPK1, ASAP1, EPB41, PTPN1, PTPRZ1, EP400, CTNND2, USP9X, MTA1, PTPN7, EZR, PTPN4, HLCS, PTPRG, MAP2K4, NFKB1, RAF1, KDM1A, LIN7C, MAPKAPK5,
PIK3R1, PBK, LCK, NHERF2, PTPRF, CDK16, APC2, PKN1, RANBP2, TGFBR1, ZEB2, DLG5, CRK, LIMK1, MYO7A, APPL1, PTPN12, PTPRM, CHD7, SH3KBP1, SORBS3, KIF1B, FERMT2, AURKA, CDK7,
BRAF, PRP4K, EEF2K, DLG2, PRKACB, DYRK1A, KDR, CTNND1, NEB, DVL1, CSNK1A1, ERBB4, STK11, CHUK, NOS1, FLT1, TGFBR2, MAGI2, MAPK9, HTT, MAPK1, GSK3A, SIX3, MAPK15, KANK1,
CSNK1G2, SNTB1, TAX1BP3, DLG3, DNMT1, CACNB2, POU2F1, MAP3K3, TANC1, IKBKB, LIN7A, TNIK, MAPK12, WAS, HTRA2, CSK, CSNK2A1, SH3GLB1, PDPK1, MAPK8, CSNK1E, SNX27, SPTBN1, NUMB, PLK1,
BCL3, LATS2, ABL1, PRKD2, GRB2, SIK1, PTPRB, TERF1, NOXA1, STK39, IFRD1, MAGI1, CASK, FYN, PTPN6, NOTCH1, FGFR1, DLG4, APC, PTPN14, SMARCA5, CAMK2A, APBA1, CSNK1D, PPP1R9B,
ZAP70, RGS3, HNF1A, PTPRU, ARHGAP32, GLS2, DGKZ, PTPRO, PTPN11, EPHA2, AKT1, ATR, RAPGEF2, GRK2, DLG1, SRPK3, JUP, DVL2, SNTA1, DYRK1B, CDK6, PTPRK, PICK1, PRKACG, ARMC8,
ERBB2, FER, SRC, STAM, SATB1, NET1, GLS, GSK3B, PTK7, BCR, CAMKK2, TRRAP
